HNF4A
Homo sapiens, Enrichr library Transcription Factor PPIs

Set type: proteins that physically interact with the named protein or belong to its complex

Genes (71):
MED17, NCOA2, GPS2, COPS5, NR2F1, MED23, MECR, MED21, NRIP1, CTNNB1, PABPC4, MED14, SREBF1, UBE2I, PCBD1, MED7, EXT2, CREBBP, MAPK3, ANP32B, NR1I3, SREBF2, ZNHIT3, NCOA1, MAPK1,
FOXO1, NPPA, SMAD2, PROX1, VDR, CITED2, MED24, PRKAA1, SUB1, SNCG, XPO1, NRBF2, PDX1, HDAC4, RPS6KA3, AR, NR0B1, TRIM24, PNRC2, PRMT1, TP53, SIRT1, MED1, SP1, PPARGC1B,
MAPK14, MDM2, NR0B2, PPARGC1A, PKLR, RAD50, HDAC3, PNRC1, HNF1A, ESR1, SMAD4, TCF7L2, NCOA6, SMAD3, TGS1, MED10, STK16, PRKAA2, NR2C2, MED16, MAPK11
